genital tubercle of female
Mus musculus, Alliance of Genome Resources curated wild-type expression

The genital tubercle of female (GT) (syn: clitoris anlage) is a medial swelling seen at the level of the hind limb buds, adjacent to the cloaca and posterior/caudal to the urogenital sinus (UGS). The genital tubercle is separated into male and female, therefore you must know the sex of the embryo. At TS:20, the genital tubercle of female is comprised of genital tubercle mesenchyme of female, urethral plate epithelium of female, skin of genital tubercle of female, the urogenital membrane of female, and developing vasculature of female genital tubercle. The urethral plate epithelium and skin together, where they are in direct contact, are known as the urogenital membrane. After TS:20, the genital tubercle becomes further subdivided. At TS:21 the genital tubercle of female is subdivided into distal genital tubercle of female (TS:21-TS:22) (syn: early glans of female), proximal genital tubercle of female (TS:21-TS:22) and preputial swelling of female. Also contains phallic urethra of female and nerve of female genital tubercle (from TS:22). From TS:23, it is subdivided into glans of female genital tubercle (located distally) and preputial swelling of female (located proximally and becoming prepuce of female at TS:24). Will become the clitoris at TS:25.

Identifier: EMAPA:18680
Parent terms: is a genital tubercle; part of female reproductive system; part of female associated reproductive structure; part of female external genitalia
Child terms with annotated genes: glans of female genital tubercle (22); genital tubercle mesenchyme of female (58); genital tubercle skin of female (2); epithelium of phallic urethra of female (79); preputial swelling of female (42); distal genital tubercle of female (38); prepuce of female (10); urethral fold of female (7); developing vasculature of female genital tubercle (3); proximal genital tubercle of female (26); urethral plate epithelium of female (50); phallic urethra of female (82)
Aspect: anatomical structure

Genes expressed here (107):
- Gucy1a1 (guanylate cyclase 1, soluble, alpha 1): (TS21, RNA in situ)
- Rhbg (Rh family B glycoprotein): (TS23, RNA in situ)
- Elf3 (E74-like factor 3): (TS23, RNA in situ)
- Atf3 (activating transcription factor 3): (TS24, RT-PCR) PMID:16569931; (TS26, RT-PCR) PMID:16569931; 3 more
- Serpinb3b (serine (or cysteine) peptidase inhibitor, clade B (ovalbumin), member 3B): (TS21, RNA in situ)
- Wif1 (Wnt inhibitory factor 1): (TS21, RNA in situ)
- Tbx2 (T-box 2): (TS26, RNA in situ) PMID:22223620
- Pitx2 (paired-like homeodomain transcription factor 2): (TS23, RNA in situ)
- Col17a1 (collagen, type XVII, alpha 1): (TS21, RNA in situ)
- Tbx3 (T-box 3): (TS26, RNA in situ) PMID:22223620
- Htr3b (5-hydroxytryptamine (serotonin) receptor 3B): (TS23, RNA in situ) PMID:21267068
- Tfap2b (transcription factor AP-2 beta): (TS21, RNA in situ)
- Cebpa (CCAAT/enhancer binding protein alpha): (TS23, RNA in situ)
- Col19a1 (collagen, type XIX, alpha 1): (TS21, RNA in situ)
- Dgkk (diacylglycerol kinase kappa): (TS24, RT-PCR) PMID:26162297
- Esr2 (estrogen receptor 2 (beta)): (TS24, RNA in situ) PMID:10330493
- Dkk1 (dickkopf WNT signaling pathway inhibitor 1): (TS21, RNA in situ)
- 2310076G05Rik (RIKEN cDNA 2310076G05 gene): (TS21, RNA in situ)
- Bambi (BMP and activin membrane-bound inhibitor): (TS23, RNA in situ)
- Usf1 (upstream transcription factor 1): (TS23, RNA in situ)
- Krt15 (keratin 15): (TS21, RNA in situ)
- Kcna4 (potassium voltage-gated channel, shaker-related subfamily, member 4): (TS21, RNA in situ)
- Cpm (carboxypeptidase M): (TS21, RNA in situ)
- Mafb (MAF bZIP transcription factor B): (TS23, RNA in situ) PMID:18452486; (TS24, RT-PCR) PMID:34074765; 3 more
- Kcnab1 (potassium voltage-gated channel, shaker-related subfamily, beta member 1): (TS21, RNA in situ)
- Gja1 (gap junction protein, alpha 1): (TS21, RNA in situ)
- Aire (autoimmune regulator): (TS20, RT-PCR) PMID:22540148
- Tfap2c (transcription factor AP-2, gamma): (TS21, RNA in situ)
- Zic3 (zinc finger protein of the cerebellum 3): (TS22, RNA in situ) PMID:26294094; (TS21, RNA in situ) PMID:26294094; 1 more
- Tle4 (transducin-like enhancer of split 4): (TS21, RNA in situ)
- Wnt7a (WNT family member 7A): (TS21, RNA in situ)
- Tbx5 (T-box 5): (TS26, RNA in situ) PMID:22223620
- Efnb2 (ephrin B2): (TS22, RT-PCR) PMID:41398470; (TS26, RT-PCR) PMID:41398470; 5 more
- Slit2 (slit guidance ligand 2): (TS22, RNA in situ) PMID:10349621
- Zfp263 (zinc finger protein 263): (TS24, RT-PCR) PMID:34074765
- Dlx6os1 (distal-less homeobox 6, opposite strand 1): (TS21, RNA in situ)
- Dsc3 (desmocollin 3): (TS21, RNA in situ)
- Myl9 (myosin, light polypeptide 9, regulatory): (TS23, RNA in situ)
- Tspan12 (tetraspanin 12): (TS21, RNA in situ)
- 1110059G02Rik (RIKEN cDNA 1110059G02 gene): (TS23, RNA in situ)
- Hoxb13 (homeobox B13): (TS21, RNA in situ)
- Lhfpl3 (lipoma HMGIC fusion partner-like 3): (TS21, RNA in situ)
- Thbd (thrombomodulin): (TS23, RNA in situ) PMID:21267068
- Bmp7 (bone morphogenetic protein 7): (TS25, knock-in reporter) PMID:19159697
- Apcdd1 (adenomatosis polyposis coli down-regulated 1): (TS21, RNA in situ)
- Nr3c1 (nuclear receptor subfamily 3, group C, member 1): (TS23, RNA in situ)
- Cxcl14 (C-X-C motif chemokine ligand 14): (TS21, RNA in situ)
- Clca1 (chloride channel accessory 1): (TS20, RNA in situ)
- Prdm1 (PR domain containing 1, with ZNF domain): (TS21, RNA in situ)
- Igfbp2 (insulin-like growth factor binding protein 2): (TS21, RNA in situ)
- Shox2 (SHOX homeobox 2): (TS21, RNA in situ)
- Grid2 (glutamate receptor, ionotropic, delta 2): (TS21, RNA in situ)
- Nfib (nuclear factor I/B): (TS23, RNA in situ)
- Lin28a (lin-28 homolog A): (TS20, RT-PCR) PMID:22540148
- Irs4 (insulin receptor substrate 4): (TS21, RNA in situ)
- Frzb (frizzled-related protein): (TS21, RNA in situ)
- Mpzl2 (myelin protein zero-like 2): (TS23, RNA in situ)
- Dsg2 (desmoglein 2): (TS21, RNA in situ)
- Esr1 (estrogen receptor 1 (alpha)): (TS23, immunohistochemistry) PMID:26598695
- 4933438K21Rik (RIKEN cDNA 4933438K21 gene): (TS21, RNA in situ)
- Slc35f2 (solute carrier family 35, member F2): (TS23, RNA in situ) PMID:21267068
- Tjp2 (tight junction protein 2): (TS23, RNA in situ)
- Btc (betacellulin, epidermal growth factor family member): (TS23, RNA in situ)
- Lnx1 (ligand of numb-protein X 1): (TS23, RNA in situ)
- Trpm1 (transient receptor potential cation channel, subfamily M, member 1): (TS21, RNA in situ)
- 4921509J17Rik (RIKEN cDNA 4921509J17 gene): (TS23, RNA in situ)
- Lef1 (lymphoid enhancer binding factor 1): (TS21, RNA in situ)
- Unc5d (unc-5 netrin receptor D): (TS21, RNA in situ)
- Dlx1 (distal-less homeobox 1): (TS21, RNA in situ)
- Prr5l (proline rich 5 like): (TS23, RNA in situ)
- Anxa8 (annexin A8): (TS23, RNA in situ)
- Fkbp5 (FK506 binding protein 5): (TS23, RNA in situ) PMID:18452486; (TS23, RT-PCR) PMID:18452486; 1 more
- Sp1 (trans-acting transcription factor 1): (TS24, RT-PCR) PMID:34074765; (TS24, immunohistochemistry) PMID:34074765; 1 more
- Pcgf1 (polycomb group ring finger 1): (TS21, RNA in situ) PMID:11287196
- C130075A20Rik: (TS21, RNA in situ)
- Isl1 (ISL1 transcription factor, LIM/homeodomain): (TS23, RNA in situ)
- Msx1 (msh homeobox 1): (TS21, RNA in situ)
- Wnt5a (WNT family member 5A): (TS21, RNA in situ)
- Dlx5 (distal-less homeobox 5): (TS21, RNA in situ)
- Scel (sciellin): (TS23, RNA in situ)
- Sostdc1 (sclerostin domain containing 1): (TS21, RNA in situ)
- Dlx6os3 (distal-less homeobox 6, opposite strand 3): (TS21, RNA in situ)
- Msx2 (msh homeobox 2): (TS21, RNA in situ)
- Tbx4 (T-box 4): (TS26, RNA in situ) PMID:22223620
- Atp1b1 (ATPase, Na+/K+ transporting, beta 1 polypeptide): (TS23, RNA in situ)
- Mup11 (major urinary protein 11): (TS21, RNA in situ)
- Smoc2 (SPARC related modular calcium binding 2): (TS21, RNA in situ)
- Osr2 (odd-skipped related 2): (TS21, RNA in situ)
- Ar (androgen receptor): (TS25, RT-PCR) PMID:16945680; (TS21, RT-PCR) PMID:16945680; 7 more
- Prr36 (proline rich 36): (TS23, RNA in situ)
- Hs3st3b1 (heparan sulfate (glucosamine) 3-O-sulfotransferase 3B1): (TS21, RNA in situ)
- 5230400M03Rik (RIKEN cDNA 5230400M03 gene): (TS21, RNA in situ)
- Tcf7 (transcription factor 7, T cell specific): (TS23, RNA in situ)
- Leat1 (lncRNA Efnb2 associated transcript 1): (TS25, RT-PCR) PMID:41398470; (TS23, RT-PCR) PMID:41398470; 5 more
- Meis1 (Meis homeobox 1): (TS23, RNA in situ)
- Slc14a1 (solute carrier family 14 (urea transporter), member 1): (TS21, RNA in situ)
- Syt13 (synaptotagmin XIII): (TS21, RNA in situ)
- Foxa1 (forkhead box A1): (TS24, immunohistochemistry) PMID:34074765
- Pgr (progesterone receptor): (TS20, RT-PCR) PMID:17574608; (TS22, RT-PCR) PMID:17574608; 3 more
- Krt6a (keratin 6A): (TS21, RNA in situ)
- Kcnk1 (potassium channel, subfamily K, member 1): (TS21, RNA in situ); (TS23, RNA in situ)
- Ptgfr (prostaglandin F receptor): (TS21, RNA in situ)
- Ttr (transthyretin): (TS21, RNA in situ)
- Cyp1b1 (cytochrome P450, family 1, subfamily b, polypeptide 1): (TS23, RT-PCR) PMID:18452486; (TS23, RNA in situ) PMID:18452486
- Mybpc1 (myosin binding protein C, slow-type): (TS21, RNA in situ)
- Gata3 (GATA binding protein 3): (TS23, RNA in situ)
- Hoxa13 (homeobox A13): (TS23, RNA in situ) PMID:21267068

Further genes annotated to more specific terms (32):
Acp3, Aldoa, Ano9, Bnipl, C1qa, Cldn3, Cldn6, Cldn7, Cmklr2, Crygc, Ctnnb1, Cyp3a11, Cyp3a41a, Dbndd2, Dmd, Entpd3, Epha4, Fbxw2, Foxa2, Gstt3, Il17re, Krt19, Krt8, Mal2, Mki67,
Mpeg1, Ripk4, S100a6, Smc2, Sox2, Sox7, Tbc1d8
